# hepatocarcinogenesis

Organism: Homo sapiens
Source: Harmonizome dataset GeneRIF Biological Term Annotations
Set type: biological term
Association: gene-biological term associations from literature-supported statements describing functions of genes
Measurement: association by literature curation

Genes (182):
ADARB1, AFP, AKAP12, AKR1B10, AKR1C2, AKT1, ALDH2, APC, AR, AREG, ARG1, ATF6, AURKB, BIRC5, BMI1, BTG2, CADM1, CAP2, CCNE1, CD109, CD34, CDK20, CDKN1A, CDKN1B, CDKN1C,
CDKN2A, CEACAM1, CEBPA, CKMT1B, COPS5, CSNK2A1, CTNNB1, CYP2E1, DCLK1, DDX20, DFFB, DICER1, DLC1, DNMT3B, DOT1L, EFNA5, EGF, EGFR, EGLN2, EGR1, ETS2, F2, FASLG, FGF2, FOXM1,
FOXP3, FZD7, GDF2, GFER, GJA1, GJB1, GPT, GRN, GSTP1, HDAC2, HFE, HGF, HIF1A, HK2, HNF1A, HPSE, HRAS, HSPA5, ID1, ID2, ID3, IFNL3, IGF1, IGF1R, IGF2R,
IGFBP3, IGFBP5, IL6, ILK, IRS2, JUN, KRT19, LAMA4, LAMTOR5, LEPR, LHX4, LIN28A, LIN28B, LRP6, MAD1L1, MAPK1, MDM2, MET, MIR122, MIR148A, MIR195, MIR216A, MIR221, MIR363, MIR497,
MIR520B, MIR602, MIR7-1, MIR93, MTDH, MYC, MZB1, NAT2, NDRG3, NFE2L2, NFKB1, NLRP3, NOTCH1, NR1H4, PARK7, PAX5, PCNA, PDCD4, PEBP1, PGAM1, PIK3CA, PIK3CG, PIN1, PLA2G4A, PML,
PPARA, PPARD, PRDX2, PRKAA2, PSMD10, PSME1, PTEN, PTGES, PTGS2, PTPN11, PTPN13, RAF1, RASSF1, RPL36, RUNX3, SERPINE1, SGSM3, SIRT1, SIRT7, SLC38A1, SLCO1B3, SMO, SOCS1, SOCS3, SOD1,
SOX4, SPTBN1, SRC, STAT3, STMN1, SULF1, SULT1A1, SUOX, TERF1, TERF2, TERT, TGFA, TGFB1, TINF2, TNF, TP53, TP73, TPM3, TRPV2, TSC2, TXNIP, URGCP, URI1, WFDC1, WNT11,
WNT3, WWOX, XBP1, YAP1, YBX3, ZHX1, ZNF689
